Organism: Mus musculus
Source: Mouse Genome Informatics, Mammalian Phenotype annotations of single-gene genotypes

Genes whose perturbation gives this phenotype (1):
- Bhlha15 (basic helix-loop-helix family, member a15): Bhlha15<tm2(Kras)Skz>/Bhlha15<+> PMID:16397237

Phenotype: hemorrhagic ascites
the presence of bloody or blood-stained serous fluid, frequently resulting from metastatic carcinoma, in the peritoneal cavity
Identifier: MP:0013184
Synonyms: bloody ascites; haemorrhagic ascites
Parent terms: is a ascites
